Organism: Homo sapiens
Source: Gene Ontology annotations
Aspect: biological process
Evidence codes: IDA direct assay; IMP mutant phenotype

Genes annotated directly (5):
- PLG (plasminogen): involved in, IDA in interaction with taxon 6282 PMID:12818429
- FN1 (fibronectin 1): involved in, IDA in interaction with taxon 176279 PMID:12167537; IDA in interaction with taxon 29380 PMID:12167537; IDA (has input UniProtKB:P75390; has input UniProtKB:P23568) in interaction with taxon 272634 PMID:12421310; IDA in interaction with taxon 502780 PMID:19429745
- CYSRT1 (cysteine rich tail 1): involved in, IDA PMID:36804407
- HSPD1 (heat shock protein family D (Hsp60) member 1): involved in, IMP (has input UniProtKB:Q6Q3I2) in interaction with taxon 1639 PMID:20507888
- DDB1 (damage specific DNA binding protein 1): involved in, IDA PMID:23137809

GO term: biological process involved in interaction with symbiont
An interaction between two organisms living together in more or less intimate association. The term symbiont is used for the smaller (macro) of the two members of a symbiosis; the various forms of symbiosis include parasitism, commensalism and mutualism.
Identifier: GO:0051702
Parent terms: is a biological process involved in symbiotic interaction
